L-tyrosine biosynthetic process
Pseudomonas aeruginosa PAO1, Gene Ontology annotations

The chemical reactions and pathways resulting in the formation of tyrosine, an aromatic amino acid, 2-amino-3-(4-hydroxyphenyl)propanoic acid.

Identifier: GO:0006571
Synonyms: tyrosine anabolism; tyrosine biosynthesis; tyrosine formation; tyrosine synthesis
Parent terms: is a aromatic amino acid biosynthetic process; is a erythrose 4-phosphate/phosphoenolpyruvate family amino acid biosynthetic process
Aspect: biological process
Evidence codes: IEA electronic annotation

Genes annotated directly (1):
- phhA (phenylalanine 4-monooxygenase): involved in, IEA
